ZNF205-AS1 (Homo sapiens): relations recorded in curated interaction databases

ZNF205-AS1 interacts with INCA1 (BioGRID) [PMID 25416956]; TCF4 (BioGRID) [PMID 25416956].